Organism: Rattus norvegicus
Source: Gene Ontology annotations
Aspect: molecular function
Evidence codes: IBA biological aspect of ancestor; IDA direct assay; IEA electronic annotation; IMP mutant phenotype; ISO sequence orthology; ISS sequence or structural similarity

Genes annotated directly (2):
- Gclc: enables, IDA PMID:12425961; IMP PMID:16183645; IEA; ISS; 2 more
- Gclm: contributes to, IMP PMID:16183645; IEA; ISO | enables, IDA PMID:8104188

GO term: glutamate-cysteine ligase activity
Catalysis of the reaction: L-cysteine + L-glutamate + ATP = L-gamma-glutamyl-L-cysteine + ADP + 2 H+ + phosphate.
Identifier: GO:0004357
Parent terms: is a acid-amino acid ligase activity
